dynactin complex (GO:0005869)
Homo sapiens, miEAA, GO Annotations indirect mature

microRNAs (330):
hsa-miR-7107-5p, hsa-miR-6516-5p, hsa-miR-6073, hsa-miR-6768-3p, hsa-miR-6867-3p, hsa-miR-143-3p, hsa-miR-550b-2-5p, hsa-miR-4673, hsa-miR-365b-5p, hsa-miR-1234-3p, hsa-miR-638, hsa-miR-6721-5p, hsa-miR-518a-5p, hsa-miR-520h, hsa-miR-138-5p, hsa-miR-486-5p, hsa-miR-29a-5p, hsa-miR-320b, hsa-miR-3929, hsa-miR-1287-3p, hsa-miR-4649-3p, hsa-miR-6511b-5p, hsa-miR-30c-5p, hsa-miR-5702, hsa-miR-8052,
hsa-miR-4327, hsa-miR-516a-3p, hsa-miR-1273c, hsa-miR-210-3p, hsa-miR-4690-5p, hsa-miR-99b-5p, hsa-miR-375-3p, hsa-miR-4667-3p, hsa-miR-149-5p, hsa-miR-5692a, hsa-miR-4735-5p, hsa-miR-373-3p, hsa-miR-7977, hsa-miR-7846-3p, hsa-miR-577, hsa-miR-100-5p, hsa-miR-3921, hsa-miR-106a-5p, hsa-miR-122-5p, hsa-miR-484, hsa-miR-7-1-3p, hsa-miR-2681-3p, hsa-miR-4691-5p, hsa-miR-1289, hsa-miR-4695-5p,
hsa-miR-129-5p, hsa-miR-3683, hsa-miR-4478, hsa-miR-503-5p, hsa-miR-6511a-5p, hsa-miR-34a-5p, hsa-miR-4251, hsa-miR-4433a-3p, hsa-miR-1264, hsa-miR-512-3p, hsa-miR-4676-5p, hsa-miR-374b-3p, hsa-miR-6765-3p, hsa-miR-520b-3p, hsa-miR-4524a-5p, hsa-miR-6774-3p, hsa-miR-3162-3p, hsa-miR-320e, hsa-miR-3160-5p, hsa-miR-4310, hsa-miR-30d-5p, hsa-miR-431-5p, hsa-miR-6860, hsa-miR-6089, hsa-miR-519d-3p,
hsa-miR-4742-3p, hsa-miR-4522, hsa-miR-4698, hsa-miR-192-5p, hsa-miR-6716-5p, hsa-miR-584-5p, hsa-miR-6082, hsa-miR-629-3p, hsa-miR-924, hsa-miR-4659a-3p, hsa-miR-3190-5p, hsa-miR-4475, hsa-miR-4469, hsa-miR-409-3p, hsa-miR-758-5p, hsa-miR-6761-5p, hsa-miR-4731-5p, hsa-miR-302e, hsa-miR-6853-3p, hsa-miR-555, hsa-miR-3187-5p, hsa-miR-15a-5p, hsa-miR-4294, hsa-miR-4797-5p, hsa-miR-30b-5p,
hsa-miR-8064, hsa-miR-935, hsa-miR-6811-5p, hsa-miR-550b-3p, hsa-miR-650, hsa-miR-514a-5p, hsa-miR-5007-5p, hsa-miR-6864-3p, hsa-miR-4282, hsa-miR-5571-5p, hsa-miR-4753-3p, hsa-miR-7160-5p, hsa-miR-4722-5p, hsa-miR-5007-3p, hsa-miR-6501-5p, hsa-miR-4735-3p, hsa-miR-7-2-3p, hsa-miR-5189-5p, hsa-miR-1206, hsa-miR-630, hsa-miR-371a-5p, hsa-miR-1827, hsa-miR-4429, hsa-miR-5089-5p, hsa-miR-18b-5p,
hsa-miR-1976, hsa-miR-455-3p, hsa-miR-939-3p, hsa-miR-6086, hsa-miR-4709-3p, hsa-miR-3926, hsa-miR-320c, hsa-miR-4423-5p, hsa-miR-769-3p, hsa-miR-3065-3p, hsa-miR-6827-3p, hsa-miR-4778-3p, hsa-miR-26b-5p, hsa-miR-550a-5p, hsa-miR-4645-5p, hsa-miR-18a-5p, hsa-miR-520e-3p, hsa-miR-320a-3p, hsa-miR-3199, hsa-miR-302b-3p, hsa-miR-4534, hsa-miR-1305, hsa-miR-376b-3p, hsa-miR-520c-3p, hsa-miR-449a,
hsa-miR-526b-3p, hsa-miR-4684-5p, hsa-miR-6871-3p, hsa-miR-150-5p, hsa-miR-550a-3-5p, hsa-miR-548c-3p, hsa-miR-196a-5p, hsa-miR-449b-5p, hsa-miR-4768-3p, hsa-miR-520a-3p, hsa-miR-15b-5p, hsa-miR-377-3p, hsa-miR-744-3p, hsa-miR-485-5p, hsa-miR-1470, hsa-miR-148a-5p, hsa-miR-4650-5p, hsa-miR-298, hsa-miR-365a-5p, hsa-miR-3163, hsa-miR-6499-3p, hsa-miR-335-3p, hsa-miR-124-3p, hsa-miR-5687, hsa-miR-6838-5p,
hsa-miR-371b-5p, hsa-miR-510-5p, hsa-miR-6514-5p, hsa-miR-3934-5p, hsa-miR-299-5p, hsa-miR-4724-5p, hsa-miR-1468-3p, hsa-miR-2467-3p, hsa-miR-3152-3p, hsa-miR-1285-3p, hsa-miR-3622b-3p, hsa-miR-193a-3p, hsa-miR-1251-5p, hsa-miR-4668-5p, hsa-miR-3977, hsa-miR-4257, hsa-miR-5186, hsa-miR-367-5p, hsa-miR-302d-3p, hsa-miR-922, hsa-miR-340-5p, hsa-miR-550a-3p, hsa-miR-937-5p, hsa-miR-8082, hsa-miR-8063,
hsa-miR-764, hsa-miR-5691, hsa-miR-30e-5p, hsa-miR-34c-5p, hsa-miR-372-5p, hsa-miR-93-5p, hsa-miR-873-3p, hsa-miR-548s, hsa-miR-6778-3p, hsa-miR-2115-5p, hsa-let-7c-5p, hsa-miR-372-3p, hsa-miR-302c-3p, hsa-miR-766-3p, hsa-miR-616-5p, hsa-miR-2682-3p, hsa-miR-6865-3p, hsa-miR-4309, hsa-miR-877-3p, hsa-miR-921, hsa-miR-6747-3p, hsa-miR-17-5p, hsa-miR-4524b-5p, hsa-miR-6727-3p, hsa-miR-6892-5p,
hsa-miR-186-3p, hsa-miR-3194-3p, hsa-miR-7845-5p, hsa-let-7f-5p, hsa-miR-1267, hsa-miR-6088, hsa-miR-26a-5p, hsa-miR-331-3p, hsa-miR-4772-3p, hsa-miR-512-5p, hsa-miR-497-5p, hsa-miR-4722-3p, hsa-miR-20b-5p, hsa-miR-1271-3p, hsa-miR-6821-3p, hsa-miR-665, hsa-miR-3622a-3p, hsa-miR-7162-5p, hsa-miR-8055, hsa-miR-527, hsa-miR-4468, hsa-miR-3613-3p, hsa-miR-6506-5p, hsa-miR-6792-3p, hsa-miR-590-3p,
hsa-miR-520g-3p, hsa-miR-4740-3p, hsa-miR-4714-3p, hsa-miR-575, hsa-miR-3672, hsa-miR-16-5p, hsa-miR-4659b-3p, hsa-miR-20a-5p, hsa-miR-3606-5p, hsa-miR-6884-5p, hsa-miR-3198, hsa-miR-1257, hsa-miR-6781-3p, hsa-miR-627-3p, hsa-miR-4713-3p, hsa-miR-320d, hsa-miR-4712-3p, hsa-miR-619-5p, hsa-miR-4524a-3p, hsa-miR-196b-5p, hsa-miR-6893-5p, hsa-miR-200c-5p, hsa-miR-4714-5p, hsa-miR-6165, hsa-miR-218-2-3p,
hsa-miR-224-3p, hsa-miR-6808-5p, hsa-miR-4708-5p, hsa-miR-424-5p, hsa-miR-4653-5p, hsa-miR-4713-5p, hsa-miR-6840-3p, hsa-miR-4781-3p, hsa-miR-3612, hsa-miR-3664-5p, hsa-miR-3664-3p, hsa-miR-502-3p, hsa-miR-142-3p, hsa-miR-373-5p, hsa-miR-195-5p, hsa-miR-378a-3p, hsa-miR-340-3p, hsa-miR-6858-3p, hsa-miR-520d-3p, hsa-miR-522-3p, hsa-miR-552-3p, hsa-miR-612, hsa-miR-6849-3p, hsa-miR-450b-3p, hsa-miR-7157-5p,
hsa-miR-449b-3p, hsa-miR-6805-3p, hsa-miR-646, hsa-miR-516b-3p, hsa-miR-130b-5p, hsa-miR-15b-3p, hsa-miR-1910-3p, hsa-miR-4790-3p, hsa-miR-6749-3p, hsa-miR-645, hsa-miR-4786-5p, hsa-miR-376a-3p, hsa-miR-4290, hsa-miR-4286, hsa-miR-377-5p, hsa-miR-4770, hsa-miR-92a-3p, hsa-miR-122b-5p, hsa-miR-940, hsa-miR-30a-5p, hsa-miR-383-3p, hsa-miR-106b-5p, hsa-miR-4329, hsa-miR-4539, hsa-miR-5589-5p,
hsa-miR-548aw, hsa-miR-302a-3p, hsa-miR-6870-3p, hsa-miR-6510-5p, hsa-miR-193b-3p
